TMEM18
Homo sapiens, miEAA, miRTarBase mature

microRNAs (20):
hsa-miR-199b-3p, hsa-miR-199a-3p, hsa-miR-548bb-3p, hsa-miR-548aj-3p, hsa-miR-3129-5p, hsa-miR-548ah-3p, hsa-miR-548d-3p, hsa-miR-222-5p, hsa-miR-548j-3p, hsa-miR-548x-3p, hsa-miR-548ac, hsa-miR-5094, hsa-miR-548z, hsa-miR-548h-3p, hsa-miR-548aq-3p, hsa-miR-548ae-3p, hsa-miR-936, hsa-miR-374a-3p, hsa-miR-361-5p, hsa-miR-548am-3p
